insulin receptor signaling pathway
Xenopus laevis, Gene Ontology annotations

The series of molecular signals generated as a consequence of the insulin receptor binding to insulin.

Identifier: GO:0008286
Synonyms: insulin receptor signalling pathway
Parent terms: is a cell surface receptor protein tyrosine kinase signaling pathway; part of cellular response to insulin stimulus
Aspect: biological process
Evidence codes: IDA direct assay; IEA electronic annotation; ISS sequence or structural similarity

Genes annotated directly (2):
- insr.L (insulin receptor L homeolog): acts upstream of or within, IDA PMID:8440175
- irs4.S (insulin receptor substrate 4 S homeolog): acts upstream of or within, IDA PMID:9717835; IEA

Genes annotated directly: acts upstream of or within, IEA (4):
- irs1.L (insulin receptor substrate 1 L homeolog)
- irs1.S (insulin receptor substrate 1 S homeolog)
- irs2.L (insulin receptor substrate 2 L homeolog)
- irs4.L (insulin receptor substrate 4 L homeolog)

Genes annotated directly: acts upstream of or within, ISS (4):
- akt1.S (AKT serine/threonine kinase 1 S homeolog)
- grb2.S (growth factor receptor bound protein 2 S homeolog)
- grb2.L (growth factor receptor bound protein 2 L homeolog)
- pik3r1.S (phosphoinositide-3-kinase regulatory subunit 1 S homeolog)
